Compound: etoposide
Species: Homo sapiens
Database: DrugCentral

Targets (9):
- TOP2B (DNA topoisomerase II beta): pIC50 7.16; enzyme
- ABCC3 (ATP binding cassette subfamily C member 3): transporter
- ABCC1 (ATP binding cassette subfamily C member 1 (ABCC1 blood group)): transporter
- ABCC6 (ATP binding cassette subfamily C member 6): transporter
- ABCG2 (ATP binding cassette subfamily G member 2 (JR blood group)): transporter
- ABCB1 (ATP binding cassette subfamily B member 1): pKi 3.282; transporter
- TOP2A (DNA topoisomerase II alpha): inhibitor; mechanism of action; pIC50 7.3; enzyme
- NR1I2 (nuclear receptor subfamily 1 group I member 2): nuclear hormone receptor
- ABCC2 (ATP binding cassette subfamily C member 2): pKm 3.21; transporter
